Organism: Homo sapiens
Source: DisGeNET, all sources
Class: Disease or Syndrome

Score below 0.1, mostly text-mined (14):
- IFNL3 (interferon lambda 3)
- IFNA1 (interferon alpha 1)
- IFNA2 (interferon alpha 2)
- IFNA13 (interferon alpha 13)
- CLTC (clathrin heavy chain)
- IFNG (interferon gamma)
- IL6 (interleukin 6)
- CXCL8 (C-X-C motif chemokine ligand 8)
- IL10 (interleukin 10)
- PAEP (progestagen associated endometrial protein)
- SLC4A1 (solute carrier family 4 member 1 (Diego blood group))
- TLR3 (toll like receptor 3)
- SOCS3 (suppressor of cytokine signaling 3)
- FST (follistatin)

Disease: Chronic hepatitis C genotype 1
UMLS: C4049392
